Organism: Drosophila melanogaster
Source: FlyBase phenotype annotations (phenotypic class, or the anatomical structure affected)

Genes whose perturbation gives this phenotype (6):
- Delta (delta): Delta<9Q> PMID:28305935
- neur (neuralized): neur<1> PMID:28305935
- pnt (pointed): pnt<Δ88> PMID:9199357
- sim (single-minded): sim<2> (embryonic stage 15) PMID:17457927
- tgo (tango): tgo<C8> PMID:21213301; tgo<A1-42> PMID:21213301
- ttk (tramtrack): ttk<D2-50> PMID:9199357

Further genes annotated to more specific terms (1):
- gcm (glial cells missing)

Phenotype: exit glial cell
A surface associated glial cell that is associated with the exit point of a nerve from the central nervous system.
Identifier: FBbt:00001253
Parent terms: is a PNS glial cell
Child terms with annotated genes: larval exit glial cell (1)
